Organism: Saccharomyces cerevisiae S288C
Source: Gene Ontology annotations
Aspect: molecular function
Evidence codes: IBA biological aspect of ancestor; IDA direct assay; IEA electronic annotation; IMP mutant phenotype; NAS non-traceable author statement

Genes annotated directly (2):
- EST2: contributes to, IDA PMID:15813705 | enables, IMP PMID:9110970; IEA; IBA
- TLC1 (ncRNA): contributes to, IDA PMID:15813705

Complexes and other annotated entities (2):
- CST complex: enables, NAS PMID:19043074
- Telomerase holoenzyme complex: enables, NAS PMID:10506558

GO term: telomerase activity
Catalysis of the reaction: a 2'-deoxyribonucleoside 5'-triphosphate + DNA(n) = diphosphate + DNA(n+1) using an internal RNA template that encodes the telomeric repeat sequence.
Identifier: GO:0003720
Synonyms: telomerase RNA reverse transcriptase activity; telomerase, catalyst
Parent terms: is a RNA-directed DNA polymerase activity
Child terms with annotated genes: template for synthesis of G-rich strand of telomere DNA activity (1)
